Organism: Danio rerio
Source: Gene Ontology annotations
Aspect: biological process
Evidence codes: IBA biological aspect of ancestor

Genes annotated directly (1):
- exosc9 (exosome component 9): involved in, IBA

GO term: U5 snRNA 3'-end processing
Any process involved in forming the mature 3' end of a U5 snRNA molecule.
Identifier: GO:0034476
Synonyms: U5 snRNA 3' end processing
Parent terms: is a snRNA 3'-end processing
